Organism: Bos taurus
Source: Gene Ontology annotations
Aspect: molecular function
Evidence codes: IBA biological aspect of ancestor; IEA electronic annotation

Genes annotated directly (2):
- FBL (fibrillarin): enables, IBA
- FTSJ3 (FtsJ RNA 2'-O-methyltransferase 3): enables, IEA

Further genes annotated to more specific terms (17):
BUD23, DIMT1, EMG1, FDXACB1, METTL15, METTL25B, METTL5, MRM1, MRM2, NOP2, NSUN4, NSUN5, RRP8, SPOUT1, TFB1M, TFB2M, ZCCHC4

GO term: rRNA methyltransferase activity
Catalysis of the transfer of a methyl group from S-adenosyl-L-methionine to a nucleoside residue in an rRNA molecule. The methyl group can be transfered to the nucleobase or to the ribose group of the nucleoside.
Identifier: GO:0008649
Parent terms: is a RNA methyltransferase activity; is a S-adenosylmethionine-dependent methyltransferase activity; is a catalytic activity, acting on a rRNA
Child terms with annotated genes: rRNA (adenine) methyltransferase activity (7); rRNA (cytosine) methyltransferase activity (4); rRNA (guanine) methyltransferase activity (3); rRNA (uridine) methyltransferase activity (4); rRNA (pseudouridine) methyltransferase activity (1)
